# alone

Organism: Homo sapiens
Source: Harmonizome dataset GeneRIF Biological Term Annotations
Set type: biological term
Association: gene-biological term associations from literature-supported statements describing functions of genes
Measurement: association by literature curation

Genes (692):
ABCB1, ABCC3, ABCG2, ACE, ACE2, ACSM1, ACTN3, ADAM10, ADAMTS4, ADAMTSL3, ADD2, ADIPOQ, ADM, ADORA2A, ADRB1, ADRB2, ADRM1, AFP, AGT, AGTR1, AHR, AICDA, AKAP10, AKT1, AKT2,
AKT3, ALDH1A1, ALDH2, ALK, ALOX15, AMH, ANPEP, ANXA2, AOC1, APOA1, APOA5, APOB, APOBEC3G, APOC1, APOC3, APOE, APOL1, APP, AQP3, AQP4, AQP5, ARAP3, ARF1, ASAH1, ASB9,
ASPM, ATF2, ATF4, ATM, ATOH1, ATOX1, ATP2A1, AURKA, AURKB, BAALC, BACE1, BAMBI, BAX, BCAM, BCL11B, BCL2, BCL2L1, BCL6, BDNF, BEST1, BIRC2, BIRC3, BIRC5, BMI1, BMP15,
BMP2, BMPR2, BRAF, BRCA1, BRCA2, BRS3, BSG, BTBD3, C3, C5, C9orf72, CA3, CACNA1C, CAPN1, CAPNS1, CASC3, CASP3, CASP8, CASP9, CASR, CAV1, CBL, CBLB, CCKBR, CCL2,
CCNA2, CCNB1, CCND1, CCR5, CCR7, CD1D, CD2, CD244, CD38, CD3D, CD3G, CD40, CD40LG, CD44, CD55, CD6, CD80, CD83, CD86, CDC20, CDC42, CDH1, CDH13, CDH23, CDK4,
CDK6, CDKN1A, CDKN1B, CDKN2A, CDR2, CETP, CFH, CFTR, CGA, CGAS, CHEK2, CHI3L1, CKMT1A, CLCN1, CLDN5, CLEC12A, CLEC5A, CLSPN, CMA1, CNBP, COL1A1, COL3A1, COL9A3, COMP, COMT,
CPB2, CPSF6, CREB1, CRISP3, CRP, CST3, CTLA4, CTNNA1, CTNNB1, CTSD, CUL3, CUL5, CX3CL1, CXCL10, CXCL8, CYBA, CYCS, CYP19A1, CYP1A1, CYP1A2, CYP1B1, CYP2B6, CYP2D6, CYP2E1, CYP3A4,
DAPK1, DCAF8, DDAH1, DDIT3, DENND1A, DHODH, DKK1, DLG1, DNMT1, DNMT3B, DPP4, DRD1, DRD2, DRD5, E2F1, EGF, EGFR, EIF2A, EIF2AK2, EIF3A, EIF4A1, EIF4G2, EIF5A, ELAVL1, ELF3,
ELOB, ELOC, ELSPBP1, EPHX2, EPN1, ERBB2, ERBB3, ERCC1, ERCC2, ERG, ESM1, ESPL1, ESR1, ESR2, EXT1, EZH2, F2, F2RL1, F8, FABP3, FCAR, FCER2, FCGR2A, FCGR3A, FCMR,
FCN2, FCN3, FGF23, FGFR1, FGFR2, FGG, FLG, FLNA, FLT1, FMO3, FMR1, FOXA1, FOXA2, FOXO1, FOXO3, FOXP3, FST, FXYD5, G6PD, GATA3, GBA1, GBF1, GCLM, GDF9, GEMIN2,
GGA1, GH1, GHSR, GLB1, GLI1, GLO1, GLS, GNAQ, GNE, GNG2, GNRH1, GNRH2, GORASP1, GPBAR1, GPS1, GPT, GRB7, GSDME, GSTM1, GSTP1, GSTT1, GTF2A1, H19, H2AX, H3-4,
H4C1, HAAO, HAMP, HBA1, HBEGF, HBG2, HCCS, HDAC6, HEBP2, HES1, HEXB, HFE, HIF1A, HLA-DQA1, HLA-DQB1, HLA-DRB1, HLA-E, HLA-G, HMBS, HMGA2, HMGB1, HMOX1, HPGD, HPX, HRAS,
HSPA4, HSPA5, HSPB2, HTR1B, IAPP, ICAM1, ID4, IFNA1, IFNA2, IFNB1, IFNG, IFNL3, IGF1, IGF1R, IGF2, IGF2R, IGFBP3, IKZF1, IL10, IL12B, IL13, IL15, IL15RA, IL17A, IL18,
IL1A, IL1B, IL1RN, IL21, IL27, IL2RA, IL33R, IL36RN, IL4, IL4R, IL5, IL6, IL6R, IL6ST, IL9R, ILK, INCENP, IRAK1, IRAK4, IRF3, IRF6, ITGA2, ITGAV, ITGB1, ITGB3,
ITGB5, ITPR1, JAK2, JUN, KCNE2, KCNJ2, KCNQ2, KDR, KIT, KITLG, KLHL11, KLK8, KPNB1, KRAS, KRIT1, KRT10, KRT14, KRT17, KRT19, KRT5, LAMA3, LAMB3, LAMC2, LAMP1, LAMP2,
LCN2, LDB1, LEP, LEPQTL1, LEPR, LGALS3, LHCGR, LIF, LIG4, LILRB1, LIN28A, LMO2, LOC642355, LPA, LPCAT1, LRRK2, LY96, MACC1, MADD, MAFF, MAGEA1, MAGEA3, MAOA, MAPK1, MAPK14,
MAPK3, MAPK8, MAPT, MB, MC1R, MC2R, MC4R, MCPH1, MDM2, MDM4, MGAM, MGMT, MICA, MICB, MIP, MIR125A, MIR125B1, MIR137, MIR146B, MIR17HG, MIR181C, MIR99A, MIRLET7C, MKI67, MLH1,
MLPH, MME, MMP1, MMP13, MMP14, MMP2, MMP9, MPO, MSH2, MSH6, MSLN, MSMB, MST1R, MTHFR, MTOR, MUC1, MUC4, MYC, MYCN, MYT1, NAT1, NAT2, NCAM1, NEUROD1, NEWENTRY,
NFKB1, NHERF1, NKX3-1, NOD1, NOD2, NOS2, NOS3, NOTCH1, NPC1, NPC2, NPPB, NR3C1, NRAS, NRG1, OLIG2, OPRM1, ORAI1, ORAI3, P2RX1, P2RX4, P2RX7, PALB2, PARK7, PARP1, PAX9,
PDCD1, PDCD4, PDCD6, PDGFB, PDGFRB, PDYN, PEX6, PF4, PGF, PGR, PGRMC1, PGRMC2, PHEX, PIK3CA, PIK3CD, PIK3CG, PIM3, PIP, PLAU, PLCE1, PLD2, PLIN2, PLK1, PML, PMP22,
PMS2, PNPLA3, PNPLA6, PON1, PON2, POU5F1, PPARA, PPARG, PPM1D, PPP6C, PRCP, PRDM1, PRDM2, PRKAR2A, PRKCD, PRKN, PROM1, PRRT2, PSEN2, PSIP1, PSMD4, PTBP1, PTEN, PTGS1, PTGS2,
PTHLH, PTK2, PTK7, PTN, PTTG1, PTX4, RAB1A, RAD51, RAD51AP1, RAF1, RAP1A, RARA, RARB, RASGRP1, RB1, RBM22, RECQL, RECQL4, RELA, REN, RET, RHOA, RNU1-4, ROCK1, ROCK2,
RPA1, RPS6KA1, RRM1, RSPO1, S100A1, S100A4, S100B, SALL4, SCD, SCGB2A1, SCGB2A2, SCN1A, SCN2A, SCN5A, SDHD, SEMA3A, SEMA7A, SENP8, SERBP1, SERPINE1, SFN, SFRP1, SHH, SIGLEC5, SIRT1,
SLC25A4, SLC26A2, SLC2A1, SLC46A1, SLC5A5, SLC6A4, SLN, SMAD2, SMAD4, SMAD7, SMARCA4, SMARCB1, SMN1, SNCA, SOD1, SOS1, SOX2, SOX4, SP1, SPINK5, SPP1, SRP68, STAMBP, STAT2, STAT3,
STAT5A, STK11, SUMF1, TAL1, TAP1, TAP2, TARDBP, TBP, TBXAS1, TEK, TERT, TFAM, TFAP2C, TFE3, TFRC, TGFB1, TGFB2, TGFB3, TGFBI, TGFBR1, TGFBR2, TGM2, THPO, TIMELESS, TIMP1,
TIMP3, TIPIN, TLR2, TLR4, TLR9, TMPO, TNF, TNFRSF10A, TNFRSF10B, TNFRSF11B, TNFRSF13B, TNFRSF14, TNFRSF1B, TNFSF10, TNFSF11, TNFSF13, TNFSF13B, TNFSF9, TNNI3, TNNT2, TP53, TPMT, TPO, TRAP1, TRB,
TRIM2, TRPC1, TRPC3, TRPC6, TRPV6, TSHR, TXNRD1, TYMS, UCHL1, UCHL5, UGT1A1, UGT1A6, UMOD, UPF1, USH1C, USP24, USP40, USP5, USP7, VAV1, VEGFA, VEGFC, VHL, VIM, VIP,
VKORC1, VWF, WEE1, WFDC2, WIF1, WNT1, WT1, XDH, XIAP, XPC, XRCC4, XRCC5, XRCC6, YAP1, ZAP70, ZFP36, ZNF148
